PD135781
Homo sapiens, Probes & Drugs

Targets (5):
- PLAU (plasminogen activator, urokinase): covalent; biochemical pActivity 8.24
- PLG (plasminogen): biochemical pActivity 6.0
- F10 (coagulation factor X): biochemical pActivity 4.02
- PLAT (plasminogen activator, tissue type): biochemical pActivity 5.36
- F2 (coagulation factor II, thrombin): biochemical pActivity 5.22
